microRNA set: GO0043576 regulation of respiratory gaseous exchange
Species: Mus musculus
Database: miEAA, miRWalk GO mature

microRNAs (7):
- mmu-miR-124-3p
- mmu-miR-125b-5p
- mmu-miR-132-3p
- mmu-miR-15a-5p
- mmu-miR-24-3p
- mmu-miR-340-5p
- mmu-miR-34b-5p
